megacystis-microcolon-intestinal hypoperistalsis syndrome
Rattus norvegicus, Rat Genome Database disease ontology annotations

A syndrome that is characterized by marked dilatation of the bladder and microcolon and decreased intestinal peristalsis.

Identifier: DOID:0060610
Synonyms: Berdon syndrome; idiopathic intestinal pseudoobstruction; infantile visceral myopathy; megacystis-microcolon-intestinal hypoperistalsis syndrome, MMIH; megaduodenum and/or megacystis; MMIH
Parent terms: is a intestinal pseudo-obstruction; is a syndrome; is a Familial Visceral Myopathy; is a Multiple Abnormalities
Child terms with annotated genes: Megacystis-Microcolon-Intestinal Hypoperistalsis Syndrome 1 (1); Megacystis-Microcolon-Intestinal Hypoperistalsis Syndrome 5 (1); Megacystis-Microcolon-Intestinal Hypoperistalsis Syndrome 2 (1); Megacystis-Microcolon-Intestinal Hypoperistalsis Syndrome 3 (1); Megacystis-Microcolon-Intestinal Hypoperistalsis Syndrome 4 (1)
Evidence codes: ISO sequence orthology; ISS sequence or structural similarity

Genes annotated directly (4):
- Actg2 (actin gamma 2, smooth muscle): ISO from OMIM; ISO from ClinVar PMID:11474115; ISO from CTD PMID:24337657; 2 more
- Mylk (myosin light chain kinase): ISO from ClinVar PMID:24033266
- Lmod1 (leiomodin 1): ISS from MouseDO
- Chrm3 (cholinergic receptor, muscarinic 3): ISS from MouseDO

Further genes annotated to more specific terms (2):
- Myh11 (myosin heavy chain 11)
- Myl9 (myosin light chain 9)
